# DNA translocase activity

Organism: Danio rerio
Source: Gene Ontology annotations
Aspect: molecular function
Evidence codes: IBA biological aspect of ancestor

Generation of movement along a single- or double-stranded DNA molecule, driven by ATP hydrolysis.

Genes annotated directly (2):
- rad54b (RAD54 homolog B): enables, IBA
- rad54l (RAD54 like): enables, IBA

Identifier: GO:0015616
Parent terms: is a ATP-dependent activity, acting on DNA
